Organism: Schizosaccharomyces pombe
Source: PomBase single-locus phenotype annotations

Genes whose perturbation gives this phenotype (9):
- blt1 (ubiquitin domain-like protein Blt1): blt1delta (deletion, microscopy) PMID:24790095
- dma1 (mitotic spindle checkpoint ubiquitin ligase Dma1): dma1-6A (amino_acid_mutation, Not assayed or wild type, microscopy) PMID:34674264
- gef1 (RhoGEF for Cdc42 (Gef1)): gef1delta (deletion, microscopy) PMID:31591131; gef1delta (deletion, microscopy) PMID:26941334
- gef2 (RhoGEF Gef2): gef2delta (deletion, microscopy) PMID:23966468
- mid1 (anillin-related medial ring protein Mid1): mid1delta (deletion, microscopy) PMID:33496728
- myo2 (myosin II heavy chain myo2): myo2+ (wild_type, Overexpression, microscopy) PMID:20110347
- nod1 (protein Nod1): nod1delta (deletion, microscopy) PMID:23966468
- rgf1 (RhoGEF family guanine nucleotide exchange factor Rgf1): rgf1delta (deletion, microscopy) PMID:37039135
- rgf3 (RhoGEF for Rho1, Rgf3): rgf3-3PA (unknown, Not assayed or wild type, microscopy) PMID:25428987

Phenotype: delayed onset of protein localization to cell division site
A cell phenotype observed in the vegetative growth phase of the life cycle in which the localization of a protein to the site of cell division begins later than normal.
Identifier: FYPO:0003946
Synonyms: delayed onset of protein localisation to cell division site; delayed onset of protein localization to cell division site during vegetative growth; delayed protein localization to cell division site
Parent terms: is a abnormal protein localization to cell division site
